GO term: GUG codon-amino acid adaptor activity
Species: Candida parapsilosis CDC317
Database: Gene Ontology annotations
Description: A triplet codon-amino acid adaptor activity that recognizes a GUG codon.
Identifier: GO:0033452
Synonyms: GTG codon-amino acid adaptor activity
Parent terms: is a triplet codon-amino acid adaptor activity
Aspect: molecular function
Evidence codes: ISM sequence model

Genes annotated directly (1):
- tV(CAC)1: enables, ISM PMID:9023104
